Signature: Prostate_Chambers09_196genes
Species: Homo sapiens
Database: GeneSigDB
Description: SUPP. TABLE IV. A list of probes altered in primary epithelial cells after 15 ?M sulforaphane (SF) treatment over 24 h (196 probes). The probes have been sorted into functional groups according to the gene ontology database.  When a probe has more than one function it has been placed in the category that it is most widely known for.  Fold change shown represents the mean gene expression ratio calculated using the PM-only model on normalised arrays in dChip between epithelial cells treated with SF and cells treated with equal amounts of vehicle DMSO. Positive values represent up-regulation and negative values represent down-regulation following SF treatment.
Tissue: Prostate
Study organism: Human
Platform: affy_U133Plus2
Source paper: PMID 19489030, SuppTable41

Genes (149):
- ADM (adrenomedullin)
- ADRB2 (adrenoceptor beta 2)
- AGFG1 (ArfGAP with FG repeats 1)
- AGPS (alkylglycerone phosphate synthase)
- AIFM2 (AIF family member 2, ferroptosis suppressor)
- AK4 (adenylate kinase 4)
- AKR1C1 (aldo-keto reductase family 1 member C1)
- AKR1C2 (aldo-keto reductase family 1 member C2)
- AKR1C4 (aldo-keto reductase family 1 member C4)
- ALAS1 (5'-aminolevulinate synthase 1)
- ANGPTL4 (angiopoietin like 4)
- ARHGDIB (Rho GDP dissociation inhibitor beta)
- ARRDC3 (arrestin domain containing 3)
- ASPH (aspartate beta-hydroxylase)
- ATP6V1C1 (ATPase H+ transporting V1 subunit C1)
- BID (BH3 interacting domain death agonist)
- CAV2 (caveolin 2)
- CCDC74B (coiled-coil domain containing 74B)
- CDC7 (cell division cycle 7)
- CDKN1A (cyclin dependent kinase inhibitor 1A)
- CENPBD1P (CENPB DNA-binding domain containing 1, pseudogene)
- CENPM (centromere protein M)
- CEP43 (centrosomal protein 43)
- CHML (CHM like Rab escort protein)
- CHPF2 (chondroitin polymerizing factor 2)
- COA1 (cytochrome c oxidase assembly factor 1)
- CSTF3 (cleavage stimulation factor subunit 3)
- CTSB (cathepsin B)
- CXCL8 (C-X-C motif chemokine ligand 8)
- CYB5R1 (cytochrome b5 reductase 1)
- DNAJB4 (DnaJ heat shock protein family (Hsp40) member B4)
- DNAJB6 (DnaJ heat shock protein family (Hsp40) member B6)
- DPY19L3 (dpy-19 like C-mannosyltransferase 3)
- DUSP14 (dual specificity phosphatase 14)
- EBP (EBP cholestenol delta-isomerase)
- EGLN1 (egl-9 family hypoxia inducible factor 1)
- EIF5 (eukaryotic translation initiation factor 5)
- EMC3 (ER membrane protein complex subunit 3)
- ESRP1 (epithelial splicing regulatory protein 1)
- ETV1 (ETS variant transcription factor 1)
- FAS (Fas cell surface death receptor)
- FGFBP1 (fibroblast growth factor binding protein 1)
- FGFR1OP2 (FGFR1 oncogene partner 2)
- FGG (fibrinogen gamma chain)
- FNDC3B (fibronectin type III domain containing 3B)
- FTH1 (ferritin heavy chain 1)
- FTL (ferritin light chain)
- G6PD (glucose-6-phosphate dehydrogenase)
- GADD45B (growth arrest and DNA damage inducible beta)
- GCLC (glutamate-cysteine ligase catalytic subunit)
- GCLM (glutamate-cysteine ligase modifier subunit)
- GLA (galactosidase alpha)
- GLIPR1 (GLI pathogenesis related 1)
- GLS (glutaminase)
- GSPT1 (G1 to S phase transition 1)
- GTSE1 (G2 and S-phase expressed 1)
- H1-2 (H1.2 linker histone, cluster member)
- H4C15 (H4 clustered histone 15)
- HBEGF (heparin binding EGF like growth factor)
- HDLBP (high density lipoprotein binding protein)
- HNRNPD (heterogeneous nuclear ribonucleoprotein D)
- IFITM1 (interferon induced transmembrane protein 1)
- IGF2BP3 (insulin like growth factor 2 mRNA binding protein 3)
- IL33 (interleukin 33)
- INF2 (inverted formin 2)
- KIF20A (kinesin family member 20A)
- KIF2C (kinesin family member 2C)
- KYNU (kynureninase)
- L3HYPDH (trans-L-3-hydroxyproline dehydratase)
- LACC1 (laccase domain multifunctional purine nucleosidase 1)
- MAFG (MAF bZIP transcription factor G)
- MAP2 (microtubule associated protein 2)
- MARCKS (myristoylated alanine rich protein kinase C substrate)
- MEST (mesoderm specific transcript)
- MID1 (midline 1)
- MIMS1 (mitochondrial inner membrane structural 1)
- MKLN1 (muskelin 1)
- MPP7 (MAGUK p55 scaffold protein 7)
- MRS2 (magnesium transporter MRS2)
- N4BP2L2 (NEDD4 binding protein 2 like 2)
- NCF2 (neutrophil cytosolic factor 2)
- NFKBIZ (NFKB inhibitor zeta)
- NKAIN4 (sodium/potassium transporting ATPase interacting 4)
- NQO1 (NAD(P)H quinone dehydrogenase 1)
- NRG1 (neuregulin 1)
- NTN4 (netrin 4)
- PALS2 (protein associated with LIN7 2, MAGUK p55 family member)
- PBX1 (PBX homeobox 1)
- PCGF5 (polycomb group ring finger 5)
- PGD (phosphogluconate dehydrogenase)
- PHLDA1 (pleckstrin homology like domain family A member 1)
- PHLDB2 (pleckstrin homology like domain family B member 2)
- PIMREG (PICALM interacting mitotic regulator)
- PLOD2 (procollagen-lysine,2-oxoglutarate 5-dioxygenase 2)
- PLPP6 (phospholipid phosphatase 6)
- PPARD (peroxisome proliferator activated receptor delta)
- PPIF (peptidylprolyl isomerase F)
- PRIM1 (DNA primase subunit 1)
- PSMB9 (proteasome 20S subunit beta 9)
- PTGR1 (prostaglandin reductase 1)
- PTPRG (protein tyrosine phosphatase receptor type G)
- PXK (PX domain containing serine/threonine kinase like)
- RBMX (RNA binding motif protein X-linked)
- RDH10 (retinol dehydrogenase 10)
- RIT1 (Ras like without CAAX 1)
- RNASEH2A (ribonuclease H2 subunit A)
- RND3 (Rho family GTPase 3)
- RPS6KA5 (ribosomal protein S6 kinase A5)
- RPS6KB1 (ribosomal protein S6 kinase B1)
- SAR1B (secretion associated Ras related GTPase 1B)
- SCRT2 (scratch family transcriptional repressor 2)
- SEC14L1 (SEC14 like lipid binding 1)
- SERPINE1 (serpin family E member 1)
- SERTAD1 (SERTA domain containing 1)
- SHOC1 (shortage in chiasmata 1)
- SLC20A2 (solute carrier family 20 member 2)
- SLC26A2 (solute carrier family 26 member 2)
- SLC7A11 (solute carrier family 7 member 11)
- SOS1 (SOS Ras/Rac guanine nucleotide exchange factor 1)
- SOX2 (SRY-box transcription factor 2)
- SQSTM1 (sequestosome 1)
- SRSF7 (serine and arginine rich splicing factor 7)
- STC2 (stanniocalcin 2)
- SVBP (small vasohibin binding protein)
- TAGLN (transgelin)
- TCF19 (transcription factor 19)
- TFRC (transferrin receptor)
- TIA1 (TIA1 cytotoxic granule associated RNA binding protein)
- TK1 (thymidine kinase 1)
- TLK1 (tousled like kinase 1)
- TMEM248 (transmembrane protein 248)
- TNFRSF6B (TNF receptor superfamily member 6b)
- TP53INP1 (tumor protein p53 inducible nuclear protein 1)
- TPP2 (tripeptidyl peptidase 2)
- TRIM6 (tripartite motif containing 6)
- TRMT1 (tRNA methyltransferase 1)
- TTC14 (tetratricopeptide repeat domain 14)
- TUFT1 (tuftelin 1)
- TXNRD1 (thioredoxin reductase 1)
- UBAP2L (ubiquitin associated protein 2 like)
- UBFD1 (ubiquitin family domain containing 1)
- UNKL (unk like zinc finger)
- VCAN (versican)
- VIM (vimentin)
- WDR26 (WD repeat domain 26)
- WNT5A (Wnt family member 5A)
- WSB1 (WD repeat and SOCS box containing 1)
- ZBTB8A (zinc finger and BTB domain containing 8A)
- ZNF83 (zinc finger protein 83)
